Relations of Homo sapiens STX7 in curated interaction databases, through Pathway Commons

STX7 interacts with ABCC1 (BioGRID) [PMID 34079125]; ABI1 (BioGRID) [PMID 34079125]; ABLIM1 (BioGRID) [PMID 34079125]; ACBD3 (BioGRID) [PMID 34079125]; ACP2 (BioGRID) [PMID 35271311]; ACSL3 (BioGRID) [PMID 34079125]; ADCY8 (BioGRID) [PMID 33961781]; ADCY9 (IntAct/BioGRID) [PMID 26186194, 28514442, 33961781, 34079125]; ADD1 (BioGRID) [PMID 34079125]; ADD2 (BioGRID) [PMID 34079125]; ADD3 (BioGRID) [PMID 34079125]; ADGRL2 (BioGRID) [PMID 34079125]; ADPGK (IntAct/BioGRID) [PMID 26186194, 28514442, 33961781]; AFTPH (BioGRID) [PMID 34079125]; AGFG1 (BioGRID) [PMID 34079125]; AKAP12 (BioGRID) [PMID 34079125]; AKAP5 (BioGRID) [PMID 34079125]; ALCAM (BioGRID) [PMID 34079125]; ALDH3A2 (BioGRID) [PMID 34079125]; ANK3 (BioGRID) [PMID 34079125]; ANKFY1 (BioGRID) [PMID 34079125]; ANKLE2 (BioGRID) [PMID 34079125]; ANKRD26 (BioGRID) [PMID 34079125]; ANKRD27 (DIP) [PMID 23104059]; ANKS6 (IntAct/BioGRID) [PMID 32296183].
STX7 interacts with ANO6 (BioGRID) [PMID 34079125]; AP1AR (BioGRID) [PMID 34079125, 35271311]; AP2M1 (BioGRID) [PMID 34079125]; AP4E1 (BioGRID) [PMID 34079125]; APBB1 (BioGRID) [PMID 34079125]; APBB2 (BioGRID) [PMID 34079125]; APPL2 (BioGRID) [PMID 34079125]; AQP6 (IntAct/BioGRID) [PMID 32296183]; ARF1 (BioGRID) [PMID 34079125]; ARF6 (BioGRID) [PMID 34079125]; ARFGEF2 (BioGRID) [PMID 34079125]; ARFGEF3 (BioGRID) [PMID 34079125]; ARFIP1 (BioGRID) [PMID 34079125]; ARHGAP1 (BioGRID) [PMID 34079125]; ARHGAP21 (BioGRID) [PMID 34079125]; ARHGEF10 (BioGRID) [PMID 34079125]; ARL13B (IntAct/BioGRID) [PMID 32296183, 34079125]; ARL8B (BioGRID) [PMID 35271311]; ASPH (BioGRID) [PMID 33961781]; ATL1 (BioGRID) [PMID 34079125]; ATP13A3 (BioGRID) [PMID 34079125]; ATP1A1 (BioGRID) [PMID 34079125]; ATP2B1 (BioGRID) [PMID 34079125]; ATP4A (BioGRID) [PMID 17255364]; ATP5MG (BioGRID) [PMID 26344197].
STX7 interacts with ATP6AP2 (BioGRID) [PMID 34079125, 35271311]; ATP6V1B2 (BioGRID) [PMID 34079125]; ATP6V1G2-DDX39B (BioGRID) [PMID 35271311]; ATP7A (BioGRID) [PMID 34079125]; ATP9A (BioGRID) [PMID 34079125]; AUP1 (BioGRID) [PMID 34079125]; B3GAT1 (BioGRID) [PMID 34079125]; BAIAP2 (BioGRID) [PMID 34079125]; BAIAP2L1 (BioGRID) [PMID 34079125]; BAP1 (BioGRID) [PMID 35446349]; BASP1 (BioGRID) [PMID 34079125]; BCAP31 (BioGRID) [PMID 34079125]; BET1 (IntAct/BioGRID) [PMID 26344197, 29568061, 33961781]; BLTP3B (BioGRID) [PMID 34079125]; BMP2K (BioGRID) [PMID 34079125]; BNIP1 (BioGRID) [PMID 33961781]; BNIP2 (BioGRID) [PMID 34079125]; BRAF (BioGRID) [PMID 34079125]; BSG (BioGRID) [PMID 34079125, 34709727]; C1orf226 (BioGRID) [PMID 34079125]; C2CD2L (BioGRID) [PMID 34079125]; CACHD1 (BioGRID) [PMID 34079125]; CAMLG (BioGRID) [PMID 34079125]; CASKIN2 (BioGRID) [PMID 34079125]; CAV1 (BioGRID) [PMID 34079125].
STX7 interacts with CBARP (BioGRID) [PMID 34079125]; CC2D1A (BioGRID) [PMID 34079125]; CCDC47 (BioGRID) [PMID 34079125]; CCDC8 (BioGRID) [PMID 24711643, 34079125]; CCDC88A (BioGRID) [PMID 34079125]; CD81 (IntAct) [PMID 32900848]; CD99 (BioGRID) [PMID 34079125]; CDC42 (BioGRID) [PMID 31871319]; CDC42BPA (BioGRID) [PMID 34079125]; CDC42EP1 (BioGRID) [PMID 34079125]; CDC42EP4 (BioGRID) [PMID 34079125]; CDCA3 (BioGRID) [PMID 34079125]; CDK5RAP3 (BioGRID) [PMID 34079125]; CDK7 (BioGRID) [PMID 36042349]; CDKAL1 (BioGRID) [PMID 33961781, 34079125]; CDV3 (BioGRID) [PMID 22939629]; CELSR2 (BioGRID) [PMID 34079125]; CEMIP2 (BioGRID) [PMID 34079125]; CEP89 (BioGRID) [PMID 34079125]; CERS4 (IntAct/BioGRID) [PMID 32296183]; CFTR (IntAct) [PMID 36012204]; CHCHD4 (BioGRID) [PMID 22939629]; CHMP2B (BioGRID) [PMID 34079125]; CISD1 (BioGRID) [PMID 26344197]; CISD2 (IntAct/BioGRID) [PMID 32296183, 34079125].
STX7 interacts with CKAP4 (BioGRID) [PMID 34079125]; CLCC1 (BioGRID) [PMID 34079125]; CLCN7 (BioGRID) [PMID 34079125]; CLDND1 (IntAct/BioGRID) [PMID 26186194, 28514442, 33961781]; CLINT1 (DIP/BioGRID) [PMID 18033301, 34079125]; CNNM3 (BioGRID) [PMID 34079125]; CNP (BioGRID) [PMID 34079125]; COLEC12 (BioGRID) [PMID 34079125]; CPD (BioGRID) [PMID 34079125]; CPNE8 (BioGRID) [PMID 34079125]; CREB3 (IntAct/BioGRID) [PMID 21516116, 31515488]; CREB3L1 (IntAct/BioGRID) [PMID 32296183]; CTBP1 (IntAct) [PMID 31041561]; CTNNA1 (BioGRID) [PMID 34079125]; CTNNAL1 (BioGRID) [PMID 34079125]; CTNND1 (BioGRID) [PMID 34079125]; CX3CL1 (BioGRID) [PMID 33961781]; CXADR (BioGRID) [PMID 34079125]; CYBRD1 (IntAct/BioGRID) [PMID 32296183]; DAB2 (BioGRID) [PMID 34079125]; DDRGK1 (BioGRID) [PMID 34079125]; DENND4A (BioGRID) [PMID 34079125]; DENND4C (BioGRID) [PMID 34079125]; DENND5B (BioGRID) [PMID 34079125]; DENND6A (BioGRID) [PMID 34079125].
STX7 interacts with DEPDC1B (BioGRID) [PMID 34079125]; DHCR7 (BioGRID) [PMID 34079125]; DLG1 (BioGRID) [PMID 34079125]; DLG5 (BioGRID) [PMID 34079125]; DMXL1 (BioGRID) [PMID 34079125]; DNAJC5 (IntAct/BioGRID) [PMID 29997244, 33957083]; DNAJC5B (BioGRID) [PMID 33957083]; DOLPP1 (BioGRID) [PMID 34079125]; DPP4 (BioGRID) [PMID 34709727]; DSC2 (BioGRID) [PMID 34079125]; DSC3 (BioGRID) [PMID 34079125]; DSG2 (BioGRID) [PMID 34079125]; DST (BioGRID) [PMID 34079125]; DTNA (BioGRID) [PMID 34079125]; E2F4 (BioGRID) [PMID 35253629]; EBP (IntAct/BioGRID) [PMID 32296183]; ECE1 (BioGRID) [PMID 34079125]; EEA1 (BioGRID) [PMID 34079125]; EFNB1 (BioGRID) [PMID 34079125]; EFNB2 (BioGRID) [PMID 34079125]; EFR3B (BioGRID) [PMID 34079125]; EGFR (BioGRID) [PMID 34079125]; EHBP1 (BioGRID) [PMID 34079125]; EHD1 (BioGRID) [PMID 26344197]; EHD3 (BioGRID) [PMID 26344197].
STX7 interacts with EHD4 (BioGRID) [PMID 26344197]; EIF2AK3 (BioGRID) [PMID 34079125]; ELAVL1 (BioGRID) [PMID 19322201]; ELOVL2 (BioGRID) [PMID 34079125]; ELOVL5 (IntAct/BioGRID) [PMID 32296183]; EMD (BioGRID) [PMID 34079125]; ENPP6 (IntAct/BioGRID) [PMID 26186194, 28514442, 33961781]; ENTPD2 (HPRD) [PMID 11591653]; EPB41L1 (BioGRID) [PMID 34079125]; EPB41L2 (BioGRID) [PMID 34079125]; EPB41L3 (BioGRID) [PMID 34079125]; EPB41L5 (BioGRID) [PMID 34079125]; EPHA2 (BioGRID) [PMID 34079125]; EPN2 (BioGRID) [PMID 34079125]; EPS8L1 (BioGRID) [PMID 35831314]; ERBIN (BioGRID) [PMID 34079125]; ERICH5 (BioGRID) [PMID 34079125]; ESYT1 (BioGRID) [PMID 34079125]; ESYT2 (BioGRID) [PMID 34079125]; EXOC3 (BioGRID) [PMID 34079125]; EXOC4 (BioGRID) [PMID 34079125]; EXOC5 (BioGRID) [PMID 34079125]; EXOC6 (BioGRID) [PMID 34079125]; FAM131B (BioGRID) [PMID 34079125]; FAM135A (BioGRID) [PMID 34079125].
STX7 interacts with FAM171A1 (BioGRID) [PMID 34079125]; FAM171A2 (BioGRID) [PMID 34079125]; FAM171B (BioGRID) [PMID 34079125]; FAM174A (IntAct/BioGRID) [PMID 32296183]; FAM210B (IntAct/BioGRID) [PMID 32296183]; FAM83B (BioGRID) [PMID 34079125]; FAM91A1 (BioGRID) [PMID 34079125]; FAM9C (BioGRID) [PMID 33961781]; FARP1 (BioGRID) [PMID 34079125]; FCHO2 (BioGRID) [PMID 34079125]; FERMT2 (BioGRID) [PMID 34079125]; FHIP1A (IntAct) [PMID 34882091]; FKBP7 (IntAct/BioGRID) [PMID 32296183]; FLOT2 (BioGRID) [PMID 34079125]; FLVCR1 (BioGRID) [PMID 34079125]; FNDC3A (BioGRID) [PMID 34079125]; FRS2 (BioGRID) [PMID 34079125]; GAB1 (BioGRID) [PMID 34079125]; GDPD5 (IntAct/BioGRID) [PMID 28514442, 33961781]; GGA3 (BioGRID) [PMID 34079125]; GJA1 (BioGRID) [PMID 34079125]; GJA8 (BioGRID) [PMID 33961781]; GJC3 (IntAct/BioGRID) [PMID 32296183]; GLMP (IntAct/BioGRID) [PMID 28514442]; GOLGA2 (IntAct/BioGRID) [PMID 26186194, 28514442, 33961781].
STX7 interacts with GOLGA3 (BioGRID) [PMID 34079125]; GOLGA4 (BioGRID) [PMID 34079125]; GOLGA5 (BioGRID) [PMID 34079125]; GOLGB1 (BioGRID) [PMID 34079125]; GOPC (BioGRID) [PMID 34079125]; GORASP1 (IntAct/BioGRID) [PMID 26186194, 28514442, 33961781]; GORASP2 (BioGRID) [PMID 34079125]; GOSR1 (IntAct/BioGRID) [PMID 26186194, 28514442, 33961781]; GOSR2 (IntAct/BioGRID) [PMID 26186194, 28514442, 33961781]; GPRC5A (BioGRID) [PMID 34079125]; GPRC5C (BioGRID) [PMID 34079125]; GPRIN1 (BioGRID) [PMID 34079125]; GRIPAP1 (BioGRID) [PMID 34079125]; GTF2E2 (IntAct/BioGRID) [PMID 28514442, 33961781]; GTF2I (BioGRID) [PMID 11278762]; HARS2 (BioGRID) [PMID 33961781]; HIP1 (BioGRID) [PMID 34079125]; HIP1R (BioGRID) [PMID 34079125]; HK1 (BioGRID) [PMID 31536960]; HLA-A (BioGRID) [PMID 34079125]; HLA-C (BioGRID) [PMID 34079125]; HM13 (BioGRID) [PMID 34079125]; HMOX2 (BioGRID) [PMID 34079125]; HRAS (IntAct/BioGRID) [PMID 30194290, 30639242]; HSD17B11 (IntAct/BioGRID) [PMID 32296183].
STX7 interacts with HSD17B13 (IntAct/BioGRID) [PMID 32296183]; HTT (BioGRID) [PMID 34079125]; ICE2 (BioGRID) [PMID 33961781]; IFITM1 (BioGRID) [PMID 34709727]; IFITM3 (BioGRID) [PMID 34709727]; IFNGR1 (BioGRID) [PMID 34079125]; IGF2R (BioGRID) [PMID 34079125, 35271311]; IL3RA (BioGRID) [PMID 33961781]; INF2 (BioGRID) [PMID 34079125]; INPP5F (BioGRID) [PMID 34079125]; IRS4 (BioGRID) [PMID 34079125]; ITGB1 (BioGRID) [PMID 34079125]; ITGB5 (BioGRID) [PMID 34079125]; ITSN1 (BioGRID) [PMID 34079125]; JAG2 (BioGRID) [PMID 34079125]; JAGN1 (IntAct/BioGRID) [PMID 32296183]; JPH1 (BioGRID) [PMID 34079125]; JUP (BioGRID) [PMID 34079125]; KCNB2 (BioGRID) [PMID 34079125]; KCNE3 (BioGRID) [PMID 33961781]; KCNK3 (IntAct) [PMID 36012204]; KIAA1549 (BioGRID) [PMID 34079125]; KIDINS220 (BioGRID) [PMID 34079125]; KIF13B (BioGRID) [PMID 34079125]; KIF16B (BioGRID) [PMID 34079125].
STX7 interacts with KIRREL1 (BioGRID) [PMID 34079125]; KRAS (IntAct/BioGRID) [PMID 30194290, 34079125]; KTN1 (BioGRID) [PMID 34079125]; LAMP1 (IntAct/BioGRID) [PMID 29568061, 34079125, 35271311]; LAMP2 (BioGRID) [PMID 34079125]; LAMP3 (BioGRID) [PMID 34079125]; LAMTOR1 (BioGRID) [PMID 34079125]; LAMTOR3 (BioGRID) [PMID 35271311]; LBR (BioGRID) [PMID 34079125]; LEMD3 (BioGRID) [PMID 34079125]; LIME1 (IntAct/BioGRID) [PMID 32296183]; LLGL1 (BioGRID) [PMID 34079125]; LMAN1 (BioGRID) [PMID 34079125]; LMBR1L (BioGRID) [PMID 31073040]; LMNA (BioGRID) [PMID 24623722]; LMNB1 (BioGRID) [PMID 34079125]; LMTK2 (BioGRID) [PMID 34079125]; LNPEP (BioGRID) [PMID 34079125]; LNPK (BioGRID) [PMID 34079125]; LPAR1 (IntAct/BioGRID) [PMID 28514442, 33961781]; LRBA (BioGRID) [PMID 34079125]; LRP2 (BioGRID) [PMID 34079125]; LRP8 (BioGRID) [PMID 34079125]; LRRC57 (BioGRID) [PMID 34079125]; LRRC59 (BioGRID) [PMID 34079125].
STX7 interacts with LSG1 (BioGRID) [PMID 34079125]; LSMEM2 (IntAct/BioGRID) [PMID 32296183, 33961781]; LSR (BioGRID) [PMID 34079125]; LY6D (BioGRID) [PMID 33961781]; LYN (BioGRID) [PMID 34079125]; LZTS2 (BioGRID) [PMID 34079125]; M6PR (BioGRID) [PMID 35271311]; MACO1 (BioGRID) [PMID 34079125]; MAP3K21 (BioGRID) [PMID 34079125]; MAP4K4 (BioGRID) [PMID 34079125]; MAPK6 (IntAct/BioGRID) [PMID 21900206]; MAPT (IntAct) [PMID 35063084]; MARCKS (BioGRID) [PMID 34079125]; MARCKSL1 (BioGRID) [PMID 34079125]; MARK2 (BioGRID) [PMID 34079125]; MARK3 (BioGRID) [PMID 34079125]; MARVELD2 (BioGRID) [PMID 34079125]; MB21D2 (BioGRID) [PMID 34079125]; MCAM (BioGRID) [PMID 34079125]; MFF (IntAct/BioGRID) [PMID 32296183]; MGST3 (IntAct/BioGRID) [PMID 32296183]; MIA3 (BioGRID) [PMID 34079125]; MICAL3 (BioGRID) [PMID 34079125]; MICALL1 (BioGRID) [PMID 34079125]; MON2 (BioGRID) [PMID 34079125].
STX7 interacts with MPP7 (BioGRID) [PMID 34079125]; MPZL1 (BioGRID) [PMID 34079125]; MRM1 (IntAct/BioGRID) [PMID 32296183]; MRPL53 (BioGRID) [PMID 22939629]; MTDH (BioGRID) [PMID 34079125]; MTMR6 (BioGRID) [PMID 34079125]; MTUS1 (IntAct/BioGRID) [PMID 32296183]; MXRA7 (BioGRID) [PMID 34079125]; MYO5A (BioGRID) [PMID 34079125]; MYO6 (BioGRID) [PMID 34079125]; NAPA (IntAct/BioGRID/HPRD) [PMID 9417091, 26186194, 28514442, 30833792, 33961781, 35271311]; NAPB (BioGRID) [PMID 33961781]; NAPG (IntAct/BioGRID) [PMID 26186194, 28514442, 33961781, 35271311]; NBEA (BioGRID) [PMID 34079125]; NCAPD3 (IntAct) [PMID 29028794]; NCOA7 (BioGRID) [PMID 34079125]; NDC1 (BioGRID) [PMID 34079125]; NDRG1 (BioGRID) [PMID 34079125]; NDUFA7 (BioGRID) [PMID 22939629]; NECTIN2 (BioGRID) [PMID 34079125]; NF2 (BioGRID) [PMID 34079125]; NHERF1 (BioGRID) [PMID 34079125]; NIBAN1 (BioGRID) [PMID 34079125]; NIBAN2 (BioGRID) [PMID 34079125]; NOC4L (IntAct/BioGRID) [PMID 26186194, 28514442, 33961781].
STX7 interacts with NOP14 (IntAct/BioGRID) [PMID 26186194, 28514442, 33961781]; NOS1AP (BioGRID) [PMID 34079125]; NOTCH1 (BioGRID) [PMID 34079125]; NOTCH2 (BioGRID) [PMID 34079125]; NPC1 (BioGRID) [PMID 33144569]; NPM1 (IntAct/BioGRID) [PMID 30021884]; NRAS (IntAct/BioGRID) [PMID 30194290, 30639242]; NRP1 (BioGRID) [PMID 34709727]; NSDHL (BioGRID) [PMID 34079125]; NSF (IntAct/BioGRID) [PMID 20562859, 34079125, 35271311]; NUMB (BioGRID) [PMID 34079125]; NUMBL (BioGRID) [PMID 34079125]; OCLN (BioGRID) [PMID 34079125]; OCRL (BioGRID) [PMID 34079125]; OSBPL11 (BioGRID) [PMID 34079125]; OSBPL8 (BioGRID) [PMID 34079125]; OSBPL9 (BioGRID) [PMID 34079125]; OXR1 (BioGRID) [PMID 34079125]; PACC1 (BioGRID) [PMID 33961781]; PACSIN2 (BioGRID) [PMID 34079125]; PAK4 (BioGRID) [PMID 34079125]; PALM (BioGRID) [PMID 34079125]; PALM2AKAP2 (BioGRID) [PMID 34079125]; PARD3 (BioGRID) [PMID 34079125]; PCDH7 (BioGRID) [PMID 34079125].
STX7 interacts with PDXDC1 (BioGRID) [PMID 34079125]; PDZD8 (BioGRID) [PMID 34079125]; PEAK1 (BioGRID) [PMID 34079125]; PGRMC2 (BioGRID) [PMID 34079125]; PHACTR4 (BioGRID) [PMID 34079125]; PI4KA (BioGRID) [PMID 34079125]; PICALM (BioGRID) [PMID 34079125]; PIP5K1A (BioGRID) [PMID 34079125]; PKHD1 (BioGRID) [PMID 34079125]; PKMYT1 (BioGRID) [PMID 34079125]; PKP2 (BioGRID) [PMID 34079125]; PLEKHA1 (BioGRID) [PMID 34079125]; PLEKHA5 (BioGRID) [PMID 34079125]; PLEKHM1 (IntAct/BioGRID) [PMID 33452816]; PLPP3 (BioGRID) [PMID 34079125]; PMAIP1 (BioGRID) [PMID 32913203]; PODXL (BioGRID) [PMID 34079125]; PODXL2 (BioGRID) [PMID 34079125]; PPFIA1 (BioGRID) [PMID 34079125]; PPFIBP1 (BioGRID) [PMID 34079125]; PPIF (BioGRID) [PMID 22939629]; PPP1R37 (BioGRID) [PMID 34079125]; PPP2CA (BioGRID) [PMID 33961781]; PREB (BioGRID) [PMID 34079125]; PRKACA (BioGRID) [PMID 33957083].
STX7 interacts with PTP4A2 (BioGRID) [PMID 36300783]; PTPN1 (BioGRID) [PMID 34079125]; PTPN14 (BioGRID) [PMID 34079125]; PTPN9 (BioGRID) [PMID 33112705]; PTPRJ (BioGRID) [PMID 34079125]; PTTG1IP (IntAct/BioGRID) [PMID 26186194, 28514442, 35271311]; RAB11A (BioGRID) [PMID 34079125, 37232246]; RAB11B (BioGRID) [PMID 35271311]; RAB11FIP1 (BioGRID) [PMID 34079125]; RAB11FIP2 (BioGRID) [PMID 34079125]; RAB11FIP5 (BioGRID) [PMID 34079125]; RAB14 (BioGRID) [PMID 34079125, 35271311]; RAB1A (BioGRID) [PMID 26344197, 34079125]; RAB1B (BioGRID) [PMID 26344197]; RAB25 (BioGRID) [PMID 37232246]; RAB2A (BioGRID) [PMID 34079125, 35271311]; RAB31 (BioGRID) [PMID 22939629]; RAB35 (BioGRID) [PMID 34079125]; RAB3B (BioGRID) [PMID 34079125]; RAB4A (BioGRID) [PMID 34079125, 37232246]; RAB5A (BioGRID) [PMID 34079125]; RAB5C (IntAct/BioGRID) [PMID 26496610, 34079125, 35271311]; RAB7A (BioGRID) [PMID 34079125, 34432599]; RAB9A (IntAct/BioGRID) [PMID 29568061, 34079125]; RABGAP1 (BioGRID) [PMID 34079125].
STX7 interacts with RABGAP1L (BioGRID) [PMID 34079125]; RABL3 (BioGRID) [PMID 34079125]; RABL6 (BioGRID) [PMID 34079125]; RAC1 (BioGRID) [PMID 31871319]; RAC2 (BioGRID) [PMID 31871319]; RAC3 (BioGRID) [PMID 31871319]; RAF1 (BioGRID) [PMID 34079125]; RAI14 (BioGRID) [PMID 34079125]; RALGAPA1 (BioGRID) [PMID 34079125]; RALGAPB (BioGRID) [PMID 34079125]; RAP1A (BioGRID) [PMID 34079125]; RAP1B (BioGRID) [PMID 26344197]; RARA (BioGRID) [PMID 30021884]; RASAL2 (BioGRID) [PMID 34079125]; RBMS1 (BioGRID) [PMID 22939629]; RBSN (BioGRID) [PMID 34079125]; REEP1 (IntAct/BioGRID) [PMID 32296183]; RELCH (BioGRID) [PMID 34079125]; RELL1 (BioGRID) [PMID 34079125]; RETREG3 (IntAct/BioGRID) [PMID 32296183]; RFFL (BioGRID) [PMID 30659120]; RHOA (BioGRID) [PMID 31871319]; RHOB (BioGRID) [PMID 31871319, 34079125]; RHOC (BioGRID) [PMID 31871319]; RHOD (BioGRID) [PMID 31871319].
STX7 interacts with RHOG (BioGRID) [PMID 31871319]; RHOJ (BioGRID) [PMID 31871319]; RHOQ (BioGRID) [PMID 31871319]; RIC3 (IntAct/BioGRID) [PMID 32296183]; RICTOR (BioGRID) [PMID 34079125]; RND2 (BioGRID) [PMID 31871319]; RNF4 (BioGRID) [PMID 29180619]; RNPS1 (IntAct/BioGRID) [PMID 26496610]; ROBO1 (BioGRID) [PMID 34079125]; ROR2 (BioGRID) [PMID 34079125]; RPS19 (BioGRID) [PMID 22939629]; RPS27A (BioGRID) [PMID 34079125]; RPS6KC1 (BioGRID) [PMID 34079125]; RRBP1 (BioGRID) [PMID 34079125]; RTN1 (BioGRID) [PMID 34079125]; RTN4 (BioGRID) [PMID 34079125]; RUFY1 (BioGRID) [PMID 34079125]; SAR1A (IntAct/BioGRID) [PMID 32296183]; SARNP (BioGRID) [PMID 22939629]; SBDS (BioGRID) [PMID 22939629]; SCAMP1 (BioGRID) [PMID 34079125, 35271311]; SCAMP2 (BioGRID) [PMID 34079125]; SCAMP3 (BioGRID) [PMID 34079125]; SCARA3 (BioGRID) [PMID 34079125]; SCARB1 (BioGRID) [PMID 34079125].
STX7 interacts with SCFD1 (BioGRID) [PMID 33961781, 34079125]; SCGN (BioGRID) [PMID 33961781]; SCO2 (BioGRID) [PMID 22939629]; SCP2 (BioGRID) [PMID 22939629]; SCRIB (BioGRID) [PMID 34079125]; SCYL2 (BioGRID) [PMID 34079125]; SCYL3 (BioGRID) [PMID 34079125]; SDK2 (BioGRID) [PMID 34079125]; SEC13 (IntAct/BioGRID) [PMID 26186194, 28514442, 33961781]; SEC22B (IntAct/BioGRID) [PMID 28514442, 33961781, 34079125]; SEC24B (BioGRID) [PMID 34079125]; SEC63 (BioGRID) [PMID 34079125]; SEMA4C (BioGRID) [PMID 34079125]; SEMA6A (BioGRID) [PMID 34079125]; SENP2 (BioGRID) [PMID 34079125]; SEPTIN7 (BioGRID) [PMID 34079125]; SERPINH1 (BioGRID) [PMID 22939629]; SFT2D2 (BioGRID) [PMID 34079125]; SH3BP4 (BioGRID) [PMID 34079125]; SHB (BioGRID) [PMID 34079125]; SIPA1L2 (BioGRID) [PMID 34079125]; SLC10A1 (IntAct/BioGRID) [PMID 32296183]; SLC10A6 (IntAct/BioGRID) [PMID 32296183]; SLC12A2 (BioGRID) [PMID 34079125]; SLC12A4 (BioGRID) [PMID 34079125].
STX7 interacts with SLC12A6 (BioGRID) [PMID 34079125]; SLC12A7 (BioGRID) [PMID 34079125]; SLC16A1 (BioGRID) [PMID 34079125]; SLC19A1 (BioGRID) [PMID 34079125]; SLC1A5 (BioGRID) [PMID 34079125]; SLC20A2 (BioGRID) [PMID 34079125]; SLC22A4 (BioGRID) [PMID 33961781]; SLC29A1 (BioGRID) [PMID 34079125]; SLC30A1 (BioGRID) [PMID 34079125]; SLC30A4 (BioGRID) [PMID 34079125]; SLC30A6 (BioGRID) [PMID 34079125]; SLC31A1 (IntAct/BioGRID) [PMID 26186194, 28514442, 33961781]; SLC33A1 (BioGRID) [PMID 34079125]; SLC35F2 (BioGRID) [PMID 35271311]; SLC38A1 (BioGRID) [PMID 34079125]; SLC38A2 (BioGRID) [PMID 34079125]; SLC39A10 (BioGRID) [PMID 34079125]; SLC39A14 (BioGRID) [PMID 34079125]; SLC39A6 (BioGRID) [PMID 34079125]; SLC39A8 (BioGRID) [PMID 35271311]; SLC3A2 (BioGRID) [PMID 34079125]; SLC4A2 (BioGRID) [PMID 34079125]; SLC4A7 (BioGRID) [PMID 34079125]; SLC5A3 (BioGRID) [PMID 34079125]; SLC6A15 (BioGRID) [PMID 34079125, 35271311].
STX7 interacts with SLC6A6 (BioGRID) [PMID 34079125]; SLC6A8 (BioGRID) [PMID 34079125]; SLC7A1 (BioGRID) [PMID 34079125]; SLC7A2 (BioGRID) [PMID 34079125]; SLC7A5 (BioGRID) [PMID 34079125]; SLC9A1 (BioGRID) [PMID 34079125]; SLCO4A1 (BioGRID) [PMID 34079125]; SMAP2 (BioGRID) [PMID 34079125]; SMCR8 (BioGRID) [PMID 34079125]; SMO (BioGRID) [PMID 34079125]; SMPD4 (BioGRID) [PMID 34079125]; SNAP23 (IntAct/BioGRID) [PMID 26186194, 28514442, 33961781, 34079125, 35271311]; SNAP25 (IntAct) [PMID 30610939]; SNAP29 (IntAct/BioGRID/HPRD) [PMID 9852078, 26186194, 26344197, 28514442, 33961781, 34079125 and 1 more]; SNAP47 (IntAct/BioGRID) [PMID 26186194, 28514442, 33961781, 34079125]; SNX1 (BioGRID) [PMID 34079125]; SNX2 (BioGRID) [PMID 34079125]; SNX29 (BioGRID) [PMID 34079125]; SNX3 (BioGRID) [PMID 22939629, 34079125]; SNX30 (BioGRID) [PMID 34079125]; SNX5 (BioGRID) [PMID 34079125]; SNX6 (BioGRID) [PMID 34079125]; SOD2 (BioGRID) [PMID 22939629]; SPECC1 (BioGRID) [PMID 34079125]; SPRY4 (BioGRID) [PMID 34079125].
STX7 interacts with SPTAN1 (BioGRID) [PMID 34079125]; SPTBN1 (BioGRID) [PMID 34079125]; SRC (BioGRID) [PMID 34079125]; SRPRA (BioGRID) [PMID 34079125]; STBD1 (BioGRID) [PMID 34079125]; STEAP3 (BioGRID) [PMID 34079125]; STIM1 (BioGRID) [PMID 34079125]; STIM2 (BioGRID) [PMID 34079125]; STK11IP (BioGRID) [PMID 34079125]; STON2 (BioGRID) [PMID 34079125]; STT3B (BioGRID) [PMID 34079125]; STX10 (IntAct/BioGRID) [PMID 26186194, 28514442, 33961781, 34079125, 35271311]; STX12 (IntAct/BioGRID) [PMID 26186194, 28514442, 33961781, 34079125, 35271311]; STX16 (IntAct/BioGRID) [PMID 28514442]; STX18 (IntAct/BioGRID) [PMID 26186194, 28514442, 33961781]; STX1A (IntAct/BioGRID) [PMID 32296183]; STX2 (IntAct/BioGRID) [PMID 32296183]; STX3 (IntAct/BioGRID) [PMID 26186194, 28514442, 33961781, 34079125]; STX4 (IntAct/BioGRID) [PMID 21516116, 25416956, 26186194, 28514442, 32296183, 33961781 and 1 more]; STX5 (IntAct/BioGRID) [PMID 26186194, 28514442, 33961781, 34079125]; STX6 (IntAct/BioGRID/HPRD) [PMID 11278762, 26186194, 28514442, 33961781, 34079125]; STX8 (IntAct/DIP/BioGRID/HPRD) [PMID 11101518, 11278762, 12175335, 18033301, 23104059, 26186194 and 4 more]; STXBP5 (IntAct/BioGRID) [PMID 26186194, 28514442, 33961781]; STXBP6 (IntAct/BioGRID) [PMID 28514442, 33961781]; SUGP1 (BioGRID) [PMID 22939629].
STX7 interacts with SV2A (BioGRID) [PMID 34079125]; SVIP (BioGRID) [PMID 35271311]; SWAP70 (BioGRID) [PMID 34079125]; SYAP1 (BioGRID) [PMID 34079125]; SYNE1 (BioGRID) [PMID 34079125]; SYNE2 (BioGRID) [PMID 34079125]; SYNJ1 (BioGRID) [PMID 34079125]; SYNPO2 (BioGRID) [PMID 23434281]; SYNRG (BioGRID) [PMID 34079125]; TACC1 (BioGRID) [PMID 34079125]; TBC1D10B (BioGRID) [PMID 34079125]; TBC1D12 (BioGRID) [PMID 34079125]; TBC1D22B (BioGRID) [PMID 34079125]; TEX2 (BioGRID) [PMID 34079125]; TEX264 (BioGRID) [PMID 34079125]; TFRC (BioGRID) [PMID 34079125, 34709727, 35271311]; TGOLN2 (IntAct/BioGRID) [PMID 29568061]; TIAM1 (BioGRID) [PMID 34079125]; TIMM10B (BioGRID) [PMID 22939629]; TM4SF19 (IntAct/BioGRID) [PMID 32296183]; TM9SF4 (BioGRID) [PMID 26344197]; TMCO1 (BioGRID) [PMID 34079125]; TMEM106B (BioGRID) [PMID 35271311]; TMEM17 (IntAct/BioGRID) [PMID 26638075]; TMEM184C (BioGRID) [PMID 35271311].
STX7 interacts with TMEM199 (BioGRID) [PMID 34079125]; TMEM200A (IntAct/BioGRID) [PMID 28514442, 33961781]; TMEM205 (IntAct/BioGRID) [PMID 32296183]; TMEM209 (BioGRID) [PMID 34079125]; TMEM216 (IntAct/BioGRID) [PMID 26638075]; TMEM241 (IntAct/BioGRID) [PMID 32296183]; TMEM267 (IntAct/BioGRID) [PMID 32296183]; TMEM51 (BioGRID) [PMID 34079125]; TMEM63C (BioGRID) [PMID 33961781]; TMEM80 (IntAct/BioGRID) [PMID 32296183]; TMEM87A (BioGRID) [PMID 34079125]; TMEM9 (BioGRID) [PMID 34079125]; TMEM98 (BioGRID) [PMID 33961781]; TMPO (BioGRID) [PMID 34079125]; TMPRSS11B (BioGRID) [PMID 34709727]; TMPRSS2 (IntAct/BioGRID) [PMID 32296183]; TMX1 (BioGRID) [PMID 34079125]; TMX2 (IntAct/BioGRID) [PMID 32296183]; TOR1AIP1 (BioGRID) [PMID 34079125]; TOR1AIP2 (BioGRID) [PMID 34079125]; TPD52L2 (BioGRID) [PMID 34079125]; TPST2 (BioGRID) [PMID 33961781]; TRAPPC8 (BioGRID) [PMID 34079125]; TRIM13 (BioGRID) [PMID 34079125]; TRIM67 (BioGRID) [PMID 36215168].
STX7 interacts with TRIP11 (BioGRID) [PMID 34079125]; TRPM7 (BioGRID) [PMID 34079125]; TSC1 (BioGRID) [PMID 34079125]; TTYH1 (BioGRID) [PMID 33961781]; TYW5 (IntAct/BioGRID) [PMID 26186194, 28514442, 33961781]; UBA52 (BioGRID) [PMID 34079125]; UBAP2 (BioGRID) [PMID 35831314]; UBB (BioGRID) [PMID 34079125]; UBC (BioGRID) [PMID 34079125]; UBE2J1 (BioGRID) [PMID 34079125]; UBIAD1 (BioGRID) [PMID 34079125]; UBL4A (BioGRID) [PMID 23246001]; UBXN4 (BioGRID) [PMID 34079125]; UNC5B (BioGRID) [PMID 34079125]; USE1 (IntAct/BioGRID) [PMID 26186194, 28514442, 33961781]; USP6NL (BioGRID) [PMID 34079125]; VAMP2 (IntAct/BioGRID/HPRD) [PMID 11278762, 26186194, 26344197, 28514442, 33961781, 34079125]; VAMP3 (IntAct/BioGRID/HPRD) [PMID 11278762, 19557002, 26186194, 28514442, 33961781, 34079125 and 1 more]; VAMP4 (IntAct/BioGRID) [PMID 19557002, 26186194, 28514442, 33961781, 34079125, 35271311]; VAMP5 (IntAct/BioGRID) [PMID 30833792, 33961781]; VAMP7 (IntAct/BioGRID/HPRD) [PMID 11278762, 19557002, 26186194, 28514442, 33961781, 34079125]; VAMP8 (IntAct/DIP/BioGRID/HPRD) [PMID 11101518, 11278762, 18033301, 19557002, 23104059, 26186194 and 5 more]; VANGL1 (BioGRID) [PMID 34079125]; VANGL2 (BioGRID) [PMID 34079125]; VAPA (BioGRID) [PMID 34079125].
STX7 interacts with VAPB (BioGRID) [PMID 34079125]; VDAC2 (BioGRID) [PMID 26344197]; VDAC3 (BioGRID) [PMID 26344197]; VEZT (BioGRID) [PMID 34079125]; VIPAS39 (BioGRID) [PMID 34079125]; VMP1 (BioGRID) [PMID 34079125]; VPS11 (BIND/IntAct/BioGRID/HPRD) [PMID 11382755, 14623309]; VPS16 (HPRD) [PMID 11382755]; VPS18 (BIND/IntAct/BioGRID/HPRD) [PMID 11382755, 14623309]; VPS33A (BioGRID) [PMID 34079125]; VPS33B (IntAct/BioGRID) [PMID 23918659, 34079125]; VPS45 (BioGRID) [PMID 26186194, 34079125]; VPS50 (BioGRID) [PMID 34079125]; VPS51 (BioGRID) [PMID 34079125]; VPS53 (BioGRID) [PMID 34079125]; VPS8 (BioGRID) [PMID 34079125]; VRK2 (BioGRID) [PMID 34079125]; VTI1A (IntAct/BioGRID) [PMID 11101518, 26186194, 28514442, 33961781]; VTI1B (IntAct/BioGRID/HPRD) [PMID 11278762, 12114520, 26186194, 28514442, 33961781, 34079125 and 1 more]; WASF2 (BioGRID) [PMID 34079125]; WASHC2A (BioGRID) [PMID 34079125]; WDFY1 (BioGRID) [PMID 35271311]; WDR41 (BioGRID) [PMID 34079125]; WDR44 (BioGRID) [PMID 34079125]; WDR6 (BioGRID) [PMID 34079125].
STX7 interacts with WDR7 (BioGRID) [PMID 34079125]; XPR1 (BioGRID) [PMID 34079125]; YES1 (BioGRID) [PMID 34079125]; YKT6 (IntAct/BioGRID) [PMID 26186194, 28514442, 33422265, 33961781, 34079125]; ZC3HAV1 (BioGRID) [PMID 34079125]; ZDHHC12 (BioGRID) [PMID 33961781]; ZDHHC5 (BioGRID) [PMID 34079125]; ZFPL1 (BioGRID) [PMID 34079125]; ZFYVE16 (BioGRID) [PMID 34079125]; ZFYVE27 (IntAct/BioGRID) [PMID 32296183]; ZFYVE9 (BioGRID) [PMID 34079125]; ZKSCAN1 (IntAct/BioGRID) [PMID 26186194, 28514442, 33961781]; ZNF101 (IntAct/BioGRID) [PMID 26186194, 28514442, 33961781]; ZRANB1 (BioGRID) [PMID 35944360].
STX7 is in a complex with VPS11 (CORUM) [PMID 11382755]; VPS18 (CORUM) [PMID 11382755].